Organism: Homo sapiens
Source: ChEA3 tissue library, upper GI
Content: genes co-expressed with the factor in samples of this tissue

Co-expressed genes (300):
MAP2K3, ABC13-47656900H15.1, CD46P1, CHST2, CA1, TPT1P8, FRG2B, GATA1, CCRL2, MARCHF3, RBM38, TICAM1, RPSAP45, HMGN1P8, PIM2, ANKRD9, ANK1, SLC22A4, POLR3A, SIAH2, MPND, KCNT1, MFSD2B, CTD-3006G17.2, PROSER2,
CYP26A1, NATD1, GFRA3, RPL17P25, C10orf95, RP11-166B2.1, EIF5, HEMGN, PNP, SLC4A1, CA2, MAN2A2, RP11-801G16.2, PI4K2A, RAB36, HBM, RNF10, NDST2, UBAC1, SYVN1, IFI30, TPRG1L, RP2, LTC4S, DCUN1D5,
C6orf118, NCOA4, RPL12P11, STYK1, IRAK2, PIM1, UTP6, CD36, FOLR2, HCCS, STK17A, TNFAIP1, RGCC, THEMIS2, ARRDC2, KCMF1, FPR1, CD300LB, GMPR, OR7E37P, CPOX, PSME4, CHCHD10, UBE2H, ABCB10,
PLEK, MPP1, SFT2D1, DMTN, CCR5, MKRN1, GID8, SLC25A21, DNAJC4, HHEX, TMEM229B, ARG1, EVI2A, ADGRG5, RP11-548K12.2, CD86, CTSB, RP11-101O6.2, TAL1, SLC20A1, TNF, PTGR1, RNASE1, TNFSF13, CAPS2,
CSF1R, UCP2, BTD, YPEL3, VMO1, PARVG, IL4I1, RPL15P3, CREG1, C3orf52, CTC-563A5.4, LYVE1, DENND1A, POLR1D, OAZ1, GRTP1, ISG20, FAXDC2, STX11, SAMD10, SCB-64M4.1, MRPS36P1, CDC34, RNASE6, OSBP2,
GLP1R, R3HDM4, NIPA2, RASL10A, TYROBP, TFEC, CLDN15, ITGB2, NLN, HPGDS, NR3C2, TESC, TRIM47, STARD3, NCF2, UBE2F, FTH1, HCST, RP11-545E8.1, VCF1, COG3, BABAM1, TLCD4, RP11-157G21.2, PTAFR,
TMEM191A, KCTD20, VSIG4, ATG2B, NFATC2IP, EAF2, DCAF12, AL592183.1, FYB1, BTF3P10, PAQR3, GCDH, TANK, TMUB2, FCER1G, GPR183, TMCC2, AC008759.1, ST20, ANKRD46, WDR4, HBD, HLA-DMA, CCNO, DOK2,
RP11-368M16.6, MAP2K7, EVI2B, PLD4, TMEM185B, RSAD2, FTL, DENND3, SCN4B, CXCL16, WDFY4, TRAK2, STXBP2, FCGR1A, NUP153, BORCS5, AMPD3, NINJ2, BTF3L4P2, HLA-DMB, HSPA8P14, PFKP, UBR2, IRX5, BSG,
MS4A6A, ARFIP2, LAPTM5, SLC25A10, CHMP1B, FBXO33, DUSP6, CYTH4, ULK4, CFAP52, IL15RA, ZFAND3, SRGN, RPL13P2, TOP1, FBXO7, ADIPOR1, ADRB2, ARL4A, RP3-522P13.1, NMNAT1, SIGLEC7, ZNF746, GPR146, GFUS,
CTD-2290C23.2, ARHGDIB, RPL21P132, PPOX, G3BP2, LAIR1, BHLHE41, GPR171, STX1B, P2RY14, PLTP, LRRC61, ARHGAP25, NCAN, QSOX2, KLHDC7B, CTSV, IZUMO1, MS4A4A, RAP2B, RP11-367G18.2, LILRB1, SLC40A1, SERP1, HLA-DPB2,
LYL1, DYRK3, GCNA, MIGA2, ST6GALNAC4, C1QB, TLR1, AIF1, CCDC117, MEX3D, RP11-297L17.6, MS4A7, RGS18, BLVRB, RIOK3, SLC46A3, MAPKAPK3, TRIM58, STYXL1, ATF5, ARRB2, STK17B, CDK11A, CD4, PPIL1,
WARS2, CNPPD1, ST20-MTHFS, CORO1A, C1QC, GYPA, PYCR2, PIDD1, BCL2L1, EPSTI1, SLC7A7, WAS, FMNL1, TRAPPC13, LY96, BMS1P13, XPO7, CREBRF, USP15, AC010677.5, EMB, LRP10, ATP8B4, TALDO1, GPCPD1

Transcription factor: RELB (RELB proto-oncogene, NF-kB subunit)
